Organism: Homo sapiens
Source: Enrichr library Azimuth Cell Types 2021
Set type: marker genes of a cell type
Resource: https://azimuth.hubmapconsortium.org/

Genes (10):
CMC1, CST7, FCRL6, GCSAM, IKZF2, KLRC2, TIGIT, TRDC, TRDV1, TRGC2

Gene list: Gamma-Delta T 4 CL0000798
